GO term: IgA binding
Species: Sus scrofa
Database: Gene Ontology annotations
Description: Binding to an immunoglobulin of an IgA isotype.
Identifier: GO:0019862
Parent terms: is a immunoglobulin binding
Aspect: molecular function
Evidence codes: IEA electronic annotation; ISS sequence or structural similarity

Genes annotated directly (2):
- AMBP (alpha-1-microglobulin/bikunin precursor): enables, ISS
- JCHAIN (joining chain of multimeric IgA and IgM): enables, IEA
